Organism: Homo sapiens
Source: Enrichr library HuBMAP ASCTplusB augmented 2022
Set type: marker genes of a cell type
Resource: https://hubmapconsortium.github.io/ccf-asct-reporter/

Genes (101):
RP11-292K15.2, RP11-282M24.1, RP11-290L7.5, RP11-272M24.2, RP11-272G22.2, RP11-290D2.5, RP11-288C17.1, RP11-291H24.1, RP11-281H11.2, RP11-288G3.4, RP11-274B21.5, RP11-290L7.3, RP11-284L19.1, RP11-290L1.7, RP11-293B7.1, RP11-281O15.5, RP11-274B21.4, RP11-272G22.1, RP11-274E7.2, RP11-287F9.1, RP11-290P14.2, RP11-287J9.1, RP11-28O3.1, RP11-293A21.2, RP11-288K12.1,
RP11-292K15.1, RP11-281J9.1, RP11-285A15.1, RP11-286N22.8, RP11-284H12.1, RP11-293B20.2, RP11-294C11.10, RP11-288H12.3, RP11-289K10.1, RP11-288E14.2, RP11-286H14.1, RP11-274B18.3, RP11-271K11.6, RP11-272J7.6, RP11-294C11.1, RP11-274B21.3, RP11-271C24.3, RP11-274B21.1, RP11-293F5.8, RP11-274B21.12, RP11-274B21.2, RP11-291L22.9, RP11-281O15.7, RP11-284B18.3, RP11-287D1.3,
RP11-274B21.13, RP11-293I14.2, RP11-285M22.2, RP11-271K11.1, RP11-272G22.3, RP11-272L13.2, RP11-289I10.2, RP11-28P17.3, RP11-273P3.1, RP11-282M16.1, RP11-274E6.1, RP11-271K11.5, RP11-270B14.1, RP11-293G6__B.8, RP11-272L13.4, RP11-291C6.1, RP11-290I21.2, RP11-286B5.1, RP11-288C17.3, RP11-289I10.3, RP11-28B23.1, RP11-293K19.1, RP11-288D15.1, RP11-270F18.2, RP11-286H14.2,
RP11-294C11.11, RP11-291L19.1, RP11-290H9.2, RP11-286H14.4, RP11-272P10.3, RP11-289A15.1, RP11-290O12.1, RP11-281B1.2, RP11-290L1.6, RP11-274J15.2, RP11-270M14.1, RP11-270L13.1, RP11-281P11.1, RP11-292I17.1, SMTN, RP11-291O7.1, RP11-281O15.2, RP11-289E15.1, RP11-290L1.4, RP11-294C11.3, RP11-283C24.2, RP11-274E7.1, RP11-270C12.3, RP11-288G3.3, RP11-292B8.2,
RP11-293D9.2

Set: Smooth Muscle Cell Of Large intestine - Large Intestine
